# termination of RNA polymerase III transcription

Organism: Caenorhabditis elegans
Source: Gene Ontology annotations
Aspect: biological process
Evidence codes: IBA biological aspect of ancestor; IEA electronic annotation; NAS non-traceable author statement

A transcription termination process that completes the production of a primary RNA polymerase II transcript. RNA polymerase III has an intrinsic ability to terminate transcription upon incorporation of at least 4 contiguous U residues.

Genes annotated directly (17):
- rpc-1 (DNA-directed RNA polymerase subunit): involved in, NAS PMID:16877568
- rpc-25 (DNA-directed RNA polymerase III subunit RPC8): involved in, NAS PMID:16877568
- W06E11.1 (RNB domain-containing protein): involved in, NAS PMID:16877568
- rpb-10 (DNA-directed RNA polymerases I, II, and III subunit RPABC5): involved in, NAS PMID:16877568
- F26E4.4 (DNA-directed RNA polymerase III subunit RPC4): involved in, NAS PMID:16877568
- rpb-6 (putative DNA-directed RNA polymerases I, II, and III subunit RPABC2): involved in, NAS PMID:16877568
- rpc-11 (DNA-directed RNA polymerase subunit;TFIIS-type domain-containing protein): involved in, NAS PMID:16877568; IBA
- rpc-2 (DNA-directed RNA polymerase subunit beta): involved in, NAS PMID:16877568; IEA
- let-611 (DNA-directed RNA polymerase III subunit RPC3): involved in, NAS PMID:16877568
- Y47G6A.9 (DNA-directed RNA polymerase III subunit): involved in, NAS PMID:16877568
- M106.7 (DNA-directed RNA polymerase III subunit RPC9): involved in, NAS PMID:16877568
- rpac-19 (putative DNA-directed RNA polymerases I and III subunit RPAC2): involved in, NAS PMID:16877568
- rpb-5 (DNA-directed RNA polymerases I, II, and III subunit RPABC1): involved in, NAS PMID:16877568
- rpac-40 (DNA-directed RNA polymerases I and III subunit RPAC1): involved in, NAS PMID:16877568
- rpb-12 (DNA-directed RNA polymerases I, II, and III subunit RPABC4): involved in, NAS PMID:16877568
- rpb-8 (putative DNA-directed RNA polymerases I, II, and III subunit RPABC3): involved in, NAS PMID:16877568
- W09C3.4 (putative DNA-directed RNA polymerase III subunit RPC6): involved in, NAS PMID:16877568; IEA

Complexes and other annotated entities (1):
- DNA-directed RNA polymerase III complex: involved in, NAS PMID:16877568

Identifier: GO:0006386
Synonyms: RNA polymerase III transcription termination; transcription termination from Pol III promoter; transcription termination from RNA polymerase III promoter
Parent terms: is a DNA-templated transcription termination; part of transcription by RNA polymerase III
